# negative regulation of miRNA processing

Organism: Mus musculus
Source: Gene Ontology annotations
Aspect: biological process
Evidence codes: IEA electronic annotation; IGI genetic interaction; IMP mutant phenotype; ISO sequence orthology; ISS sequence or structural similarity

Any process that stops, prevents or reduces the frequency, rate or extent of microRNA processing.

Genes annotated directly (5):
- Hnf1a (HNF1 homeobox A): involved in, ISO; IEA
- Mir361 (microRNA 361): acts upstream of or within, IMP PMID:25057983
- Trp53 (transformation related protein 53): acts upstream of or within, IGI with Zmpste24 PMID:21522133
- Zc3h10 (zinc finger CCCH type containing 10): involved in, ISS; IEA; ISO
- Zmpste24 (zinc metallopeptidase, STE24): acts upstream of or within, IGI with Trp53 PMID:21522133; IMP PMID:21522133

Further genes annotated to more specific terms (6):
- Il6 (interleukin 6)
- Stat3 (signal transducer and activator of transcription 3)
- Lin28a (lin-28 homolog A)
- Bcdin3d (BCDIN3 domain containing)
- Mecp2 (methyl CpG binding protein 2)
- Lin28b (lin-28 homolog B)

Identifier: GO:1903799
Synonyms: down regulation of gene silencing by miRNA, production of miRNAs; down regulation of microRNA-mediated gene silencing, production of microRNAs; down regulation of miRNA processing; down regulation of miRNA-mediated gene silencing, production of miRNAs; down regulation of production of microRNAs involved in gene silencing by microRNA; down regulation of production of miRNAs involved in gene silencing by miRNA
Parent terms: is a negative regulation of gene expression; is a negative regulation of miRNA-mediated gene silencing; is a regulation of miRNA processing
Regulates: negatively regulates miRNA processing
Child terms with annotated genes: negative regulation of pre-miRNA processing (3); negative regulation of primary miRNA processing (4)
